Organism: Saccharomyces cerevisiae S288C
Source: Alliance of Genome Resources disease annotations
Evidence codes: IEA electronic annotation

Associated genes (1):
- PAH1 (phosphatidate phosphatase PAH1): implicated via orthology, IEA based on LPIN2 (Hsa)

Disease: Majeed syndrome
An autoinflammatory disease characterized by characterized by chronic recurrent multifocal osteomyelitis (CRMO) and congenital dyserythropoietic anemia that has material basis in homozygous mutation in the LPIN2 gene on chromosome 18p11.
Identifier: DOID:0061224
Synonyms: chronic recurrent multifocal osteomyelitis 1, with congenital dyserythropoietic anemia, with or without neutrophilic dermatosis; Chronic recurrent multifocal osteomyelitis, congenital; Chronic Recurrent Multifocal Osteomyelitis, Congenital Dyserythropoietic Anemia, and Neutrophilic Dermatosis; chronic recurrent multifocal osteomyelitis-congenital dyserythropoietic anemia-neutrophilic dermatosis syndrome; Congenital dyserythropoietic anemia and chronic recurrent multifocal osteomyelitis; CRMO1
Parent terms: is a autosomal recessive disease; is a autoinflammatory disease; is a chronic recurrent multifocal osteomyelitis; is a congenital dyserythropoietic anemia
